# PMC3702285-cddis2013211x6.pdf-188-MKNK2 MKNK2

Organism: Homo sapiens
Source: Enrichr library Rummagene kinases
Set type: gene sets mined from supplementary tables of open-access papers
Resource: https://rummagene.com/

Genes (45):
- ARFGAP1 (ARF GTPase activating protein 1)
- CCDC74A (coiled-coil domain containing 74A)
- CCDC74B (coiled-coil domain containing 74B)
- CENPK (centromere protein K)
- CHMP6 (charged multivesicular body protein 6)
- COMMD2 (COMM domain containing 2)
- CTBP1 (C-terminal binding protein 1)
- CWC25 (CWC25 spliceosome associated protein)
- DHX30 (DExH-box helicase 30)
- EHD4 (EH domain containing 4)
- EIF4A1 (eukaryotic translation initiation factor 4A1)
- EIF5A2 (eukaryotic translation initiation factor 5A2)
- FLAD1 (flavin adenine dinucleotide synthetase 1)
- GCDH (glutaryl-CoA dehydrogenase)
- IFT172 (intraflagellar transport 172)
- ITFG2 (integrin alpha FG-GAP repeat containing 2)
- LAT (linker for activation of T cells)
- LGALS7 (galectin 7)
- LGALS7B (galectin 7B)
- LPCAT3 (lysophosphatidylcholine acyltransferase 3)
- LRRC37A (leucine rich repeat containing 37A)
- LRRC37A2 (leucine rich repeat containing 37 member A2)
- LRRC37A3 (leucine rich repeat containing 37 member A3)
- LRRC37B (leucine rich repeat containing 37B)
- LRRC49 (leucine rich repeat containing 49)
- MAPKAPK2 (MAPK activated protein kinase 2)
- MED1 (mediator complex subunit 1)
- MNAT1 (MNAT1 component of CDK activating kinase)
- MTA1 (metastasis associated 1)
- NAV1 (neuron navigator 1)
- NUBP2 (NUBP iron-sulfur cluster assembly factor 2, cytosolic)
- OSBPL3 (oxysterol binding protein like 3)
- PDLIM7 (PDZ and LIM domain 7)
- RBBP5 (RB binding protein 5, histone lysine methyltransferase complex subunit)
- RPS7 (ribosomal protein S7)
- SCG5 (secretogranin V)
- SETMAR (SET and mariner transposase domain methyltransferase)
- SH2B2 (SH2B adaptor protein 2)
- SH3BP5 (SH3 domain binding protein 5)
- SMS (spermine synthase)
- TEAD2 (TEA domain transcription factor 2)
- TEPSIN (TEPSIN adaptor related protein complex 4 accessory protein)
- TSEN54 (tRNA splicing endonuclease subunit 54)
- UBALD2 (UBA like domain containing 2)
- XKR8 (XK related 8)

Study: PMC3702285
